Organism: Caenorhabditis elegans
Source: WormBase phenotype annotations

Genes whose perturbation gives this phenotype (24):
- fshr-1 (G-protein coupled receptors family 1 profile domain-containing protein): (allele) WBPaper00048530
- ceh-36 (Homeobox protein ceh-36): (allele) WBPaper00054670
- egl-30 (Guanine nucleotide-binding protein subunit alpha): (allele) WBPaper00040813
- unc-73 (CRAL-TRIO domain-containing protein;DH domain-containing protein;Rho guanine nucleotide exchange factor 26;Triple functional domain protein): (allele) WBPaper00040813
- egl-9 (Hypoxia-inducible factor prolyl hydroxylase): (allele) WBPaper00058803
- tax-2 (Cyclic nucleotide-binding domain-containing protein): (allele) WBPaper00054670
- C50H2.9: (allele) WBPaper00048530
- egl-8 (1-phosphatidylinositol 4,5-bisphosphate phosphodiesterase;1-phosphatidylinositol 4,5-bisphosphate phosphodiesterase beta egl-8;Phosphoinositide phospholipase C): (allele) WBPaper00058803; (RNAi) WBPaper00058803
- ocr-2 (Ion transport domain-containing protein): (allele) WBPaper00058803
- tph-1 (Biopterin-dependent aromatic amino acid hydroxylase family profile domain-containing protein): (allele) WBPaper00049802
- osm-9 (Ion transport domain-containing protein): (allele) WBPaper00058803
- bpnt-1 (3'(2'),5'-bisphosphate nucleotidase 1): (allele) WBPaper00049793
- odr-3 (Guanine nucleotide-binding protein alpha-17 subunit): (allele) WBPaper00061464
- aex-5 (Endoprotease aex-5): (allele) WBPaper00058803; (RNAi) WBPaper00058803
- daf-2 (Insulin-like receptor subunit beta;Protein kinase domain-containing protein;receptor protein-tyrosine kinase): (allele) WBPaper00029129
- nol-6 (Nucleolar protein 6): (RNAi) WBPaper00056338; (RNAi) WBPaper00058803
- ZK1290.18 (ncRNA): (allele) WBPaper00049802
- maph-1.1 (Microtubule-associated protein homolog maph-1.1): (RNAi) WBPaper00058803
- C54G4.4 (Sushi, von Willebrand factor type A, EGF and pentraxin domain-containing protein 1): (allele) WBPaper00051219
- selt-1.1 (Thioredoxin reductase-like selenoprotein T homolog selt-1.1): (allele) WBPaper00051003
- bus-1 (Acyltransferase): (allele) WBPaper00054670
- hecw-1 (E3 ubiquitin-protein ligase hecw-1): (RNAi) WBPaper00040442
- daf-7 (Dauer larva development regulatory growth factor daf-7): (allele) WBPaper00045859
- npr-1 (Neuropeptide receptor npr-1): (allele) WBPaper00058803

Phenotype: pathogen avoidance variant
Variations in the characteristic movement away from specific disease causing agents (pathogens) compared to control animals.
Identifier: WBPhenotype:0002378
Parent terms: is a organism pathogen response variant
